Organism: Mus musculus
Source: miEAA, GO Annotations indirect mature

microRNAs (2):
mmu-miR-301b-3p mmu-miR-758-3p

microRNA set: negative regulation of axon extension involved in regeneration (GO:0048692)
